Organism: Drosophila melanogaster
Source: Alliance of Genome Resources curated wild-type expression

Genes expressed here (1):
- tll (tailless): (embryonic stage 11, in situ reporter) PMID:12835380

Structure: Pad2 neuroblast
Neuroblast 2 of the dorsal anterior protocerebrum.
Identifier: FBbt:00005843
Parent terms: is a dorsal anterior protocerebral neuroblast
